GO term: deoxyribonucleoside monophosphate catabolic process
Species: Danio rerio
Database: Gene Ontology annotations
Description: The chemical reactions and pathways resulting in the breakdown of a deoxyribonucleoside monophosphate, a compound consisting of a nucleobase linked to a deoxyribose sugar esterified with phosphate on the sugar.
Identifier: GO:0009159
Synonyms: deoxyribonucleoside monophosphate breakdown; deoxyribonucleoside monophosphate catabolism; deoxyribonucleoside monophosphate degradation
Parent terms: is a nucleoside monophosphate catabolic process
Aspect: biological process
Evidence codes: IBA biological aspect of ancestor; IEA electronic annotation; ISS sequence or structural similarity

Genes annotated directly (2):
- hddc2 (HD domain containing 2): involved in, IEA
- dnph1 (2'-deoxynucleoside 5'-phosphate N-hydrolase 1): involved in, IEA; ISS; IBA
